Organism: Danio rerio
Source: Gene Ontology annotations
Aspect: molecular function
Evidence codes: IBA biological aspect of ancestor; IEA electronic annotation

Genes annotated directly: enables, IBA (6):
slco1d1, slco1f2, slco1f4, slco3a1a, slco3a1b, slco5a1a

Genes annotated directly: enables, IEA (7):
- slc4a10a (solute carrier family 4 member 10a)
- slc4a10b (solute carrier family 4 member 10b)
- slc4a4a (solute carrier family 4 member 4a)
- slc4a5a (solute carrier family 4 member 5a)
- slc4a5b (solute carrier family 4 member 5b)
- slc4a7 (solute carrier family 4 member 7)
- slc4a8 (solute carrier family 4 member 8)

Further genes annotated to more specific terms (152):
slc18a3b, slc37a2, slc20a1a, mfsd2al2, cax2, slc25a25a, slc8a2b, si:ch211-132b12.6, slc18b1, slc39a10, mcu, mfsd2ab, slc39a8, slc5a3a, slc25a24, slc6a6a, mfsd12a, slc15a2, slc12a2, slc24a2b, letm1, slc23a1, slc12a1, slc8a2a, slc26a6.2,
slc1a4, mfsd1, slc39a6, slc5a12, slc20a1b, slc2a13b, slc12a3, slc6a14, slc6a6b, slc7a6, si:ch211-283g2.1, slc45a1, slc13a1, slc5a6a, slc5a5, slc6a15, slc12a7a, slc10a4, slc35c1, clcn3, slc5a3b, slc18a2, slc35d3, slc6a8, xpr1b,
slc26a6.1, slc23a2, slc12a4, slc7a11, slc17a9a, si:dkey-162b23.4, si:dkey-251i10.1, slc13a5b, slc47a2.1, mfsd2aa, si:ch211-132b12.3, slc34a1b, slc9a2, slc45a4b, slc12a6, slc4a2b, slc12a10.3, slc13a5a, si:dkey-126h10.1, slc6a22.1, slc1a2b, slc25a1a, slc5a7b, slc26a4, slc25a17l,
slc38a7, slc34a2b, slc26a5, slc26a2, slc46a1, slc34a1a, slc12a9, mfsd2al1, ankha, slc39a5, slc1a8b, slc12a2l, slc47a2.2, slc6a2, slc38a2, slc39a14, slc24a3, slc17a6b, slc12a5a, slc25a23b, slc41a1, slc9a1a, slc1a6, slc1a8a, slc16a10,
slc9a6a, slc12a5b, slc26a6l2, slc24a4a, slc5a10, zgc:153039, slc24a4b, slc12a8, slc16a2, slc16a12b, slc47a5, mfsd2b, slc47a1, slc35d1b, slc13a4, slc1a9, slc5a9, slc9d1, slc25a1b, slc12a7b, slc4a3, slc9a7, slc60a2b, slc20a2, ankhb,
si:ch211-132b12.2, slc12a10.1, slc26a1, slc10a1, slc17a6a, slc25a25b, slc4a2a, slc6a1a, slc4a11, slc37a4b, slc8a3, slc6a1l, slc12a10.2, zgc:158427, slc35e3, slc17a8, slc30a5, slc30a9, slc25a42, slc18a3a, slc16a3a, slc5a8l, slc24a1, mfsd12b, slc25a26,
slc4a4b, si:ch211-117c9.5

GO term: secondary active transmembrane transporter activity
Enables the transfer of a solute from one side of a membrane to the other, up its concentration gradient. The transporter binds the solute and undergoes a series of conformational changes. Transport works equally well in either direction and is driven by a chemiosmotic source of energy, not direct ATP coupling. Secondary active transporters include symporters and antiporters.
Identifier: GO:0015291
Synonyms: coupled carrier; electrochemical potential-driven transporter activity; porter activity; porters; secondary carrier-type facilitators
Parent terms: is a active transmembrane transporter activity
Child terms with annotated genes: phosphate transmembrane transporter activity (18); tricarboxylate secondary active transmembrane transporter activity (2); secondary active sulfate transmembrane transporter activity (8); uniporter activity (7); symporter activity (87); antiporter activity (67); thyroid hormone transmembrane transporter activity (2); secondary active monocarboxylate transmembrane transporter activity (16)
